# negative regulation of interleukin-32 production

Organism: Rattus norvegicus
Source: Gene Ontology annotations
Aspect: biological process
Evidence codes: ISO sequence orthology

Any process that stops, prevents or reduces the frequency, rate or extent of interleukin-32 production.

Genes annotated directly (3):
- Mir29b-3 (microRNA mir-29b-3): involved in, ISO
- Mir29b1 (microRNA 29b-1): involved in, ISO
- Mir29b2 (microRNA 29b-2): involved in, ISO

Identifier: GO:0150190
Parent terms: is a negative regulation of cytokine production; is a regulation of interleukin-32 production
Regulates: negatively regulates interleukin-32 production
